# GLIS3 (GLIS family zinc finger 3)

Organism: Homo sapiens
Source: ChEA3 tissue library, hematopoietic
Content: genes co-expressed with the factor in samples of this tissue

Co-expressed genes (300):
NT5E, PRRX1, KCNMA1, WNT5A, PDGFRB, RP11-231E6.3, COPA, CA12, LAMC1, PCDH18, LPAR1, FAT1, MXRA8, CLMP, H3C6, RP11-153M3.1, MMP14, MEDAG, HTRA1, MRPS21P7, COL6A1, PDGFRA, IFNWP19, LRP1, GNG12,
BLID, DDR2, MRPS21P8, ADAMTS1, LAMA4, MMP2, THBS2, VEGFC, RND3, FN1, NIBAN2, SLC1A1, FBN1, MRGPRF, DCBLD2, FSTL1, RGMB, RP3-453I5.2, DKK3, PTGFR, CAVIN3, SIX2, ZCCHC24, FKBP10, RFX2,
CDH11, LOXL1, COL6A3, PPP1R3C, KITLG, AC002553.4, LTBP2, GPR39, CHPF, PLXNA1, PAPPA, TNC, AC016772.4, VASN, SH3PXD2B, SNED1, TBX15, IRS1, IGFBP6, HOXC10, GAS6, IGFBP3, MRC2, ITGB5, GPC1,
STC2, PAMR1, AMOTL2, ETV1, RCN3, SERPINE1, FAP, FNDC4, WLS, BDKRB2, KCND2, TGFBI, RP11-496H1.1, KIRREL1, C11orf87, B3GNT9, ESM1, ITGBL1, N4BP2L2, LAMB1, DCN, PYGB, IGHV3-29, COL6A2, ARMCX2,
TNFRSF12A, NOTCH3, FZD8, PSD3, LURAP1L, HMCN1, ERRFI1, SERPINE2, ISLR, ADAMTS15, PCDHGA12, EPAS1, TWIST2, OSMR, PHLDA1, SNPH, LAMB2, EPS8, COL1A2, MAPDA, EFEMP2, FOXD1, CD151, ULBP3, OPCML,
COL5A2, COPZ2, FIBIN, SEMA5A, SLIT2, SCARA3, CLIC4, MEIS3P1, RP11-81B10.2, EVA1A, IGHV3-32, SHISAL1, TMEM47, NTN4, TBX18, LOX, SNX7, PCOLCE, ADAM12, GLIS1, SYDE1, MYOZ1, COL16A1, STC1, SULF1,
CCN1, MYOF, VEGFA, SPOCK1, ADAMTS5, SRPX, SPATA18, FHOD3, OLFML3, IFNE, ANTXR1, SCARB2, GFRA1, CHSY3, EXT1, AHNAK2, NQO1, CAV1, NRN1, EDIL3, TPM2, PDLIM4, INHBA, LHFPL6, SHC1,
GALNT5, LRIG3, ADAMTS6, ITGB1, CEP170B, ATOH8, PLPP3, TMEM171, MFGE8, DPYSL3, ARSJ, KCNK15, TUBB3, BDNF, LOXL2, BOK, GNB5, SERPINH1, LYPD1, IL1R1, RP6-127F18.2, MET, NTM, OR2A3P, NRG1,
COL4A2, KRT34, ADAMTS12, TFPI2, SPARC, TEAD1, PLOD1, RP11-235P11.1, KRTAP1-5, PRRX2, RP11-737F10.1, RP11-299A16.1, RP3-450M14.1, RP11-655M14.14, ZCCHC13, RP11-170L3.2, RP11-307N16.7, IRX2-DT, POM121L12, RP3-389A20.5, SSU72L3, KRTAP20-3, CD276, CYP46A4P, ZNRF2P3,
RP11-697E23.1, CTD-2593A12.2, RP11-323K10.1, MSANTD2P1, ACSBG2, OR4M1, RP11-517B11.6, CALD1, ANGPTL4, ABLIM3, STX1A, MIPEPP2, HAS1, WNT5B, ANGPTL2, PCDHGA4, TBC1D16, CAVIN1, RPS6KA2, MYO1B, RPS23P10, PAPPA2, SOX9, PTX3, RNGTTP1,
COL4A1, HSPA12A, ITGA3, OR4A49P, COL14A1, TRAV18, ABCB9, VDAC1P9, CRIM1, AC009161.1, AC008522.1, LRRC15, WWTR1, SCARF2, SPSB1, TRAM2, CERCAM, SGIP1, NNMT, RASD2, SAA4, BRINP1, RP11-19G24.2, PRSS23, RAB23,
CAB39, TMEM158, PCDHGA2, MAGEB6, COL5A1, APOOP3, PARVA, PPL, RAB11FIP5, KRT33B, HSFY1P1, EFEMP1, ITGA5, FBXL7, WARS2P1, RPL31P57, LARGE2, SEPTIN10, PC, P3H3, LTBP1, ID4, KDELR2, DIP2C, AC068042.1
